# Lithiasis

Organism: Rattus norvegicus
Source: Rat Genome Database disease ontology annotations
Evidence codes: ISO sequence orthology

A condition characterized by the formation of CALCULI and concretions in the hollow organs or ducts of the body. They occur most often in the gallbladder, kidney, and lower urinary tract.

Genes annotated directly (1):
- Esr2 (estrogen receptor 2): ISO from CTD PMID:21670126

Identifier: DOID:9004764
Synonyms: Calculoses; Calculosis; Lithiases
Parent terms: is a Pathologic Processes
